# Pantothenate and CoA biosynthesis

Organism: Homo sapiens
Source: miEAA, KEGG mature

microRNAs (402):
hsa-miR-6875-3p, hsa-miR-142-3p, hsa-miR-34c-5p, hsa-miR-412-3p, hsa-miR-2115-5p, hsa-miR-4653-5p, hsa-miR-6826-3p, hsa-miR-3646, hsa-miR-4752, hsa-miR-6857-3p, hsa-miR-769-5p, hsa-miR-3164, hsa-miR-3129-3p, hsa-miR-6716-3p, hsa-miR-548ac, hsa-miR-3692-3p, hsa-miR-526b-5p, hsa-miR-4683, hsa-let-7a-3p, hsa-miR-4464, hsa-miR-508-5p, hsa-miR-6077, hsa-miR-365b-3p, hsa-miR-548ah-3p, hsa-miR-15a-5p,
hsa-miR-1322, hsa-miR-7-5p, hsa-miR-10a-5p, hsa-miR-367-3p, hsa-miR-1343-3p, hsa-miR-1184, hsa-miR-3117-5p, hsa-miR-615-3p, hsa-miR-759, hsa-let-7b-5p, hsa-miR-548am-3p, hsa-miR-335-5p, hsa-miR-190a-3p, hsa-miR-660-3p, hsa-miR-4638-5p, hsa-miR-5093, hsa-miR-3921, hsa-miR-5583-5p, hsa-miR-1272, hsa-miR-8073, hsa-miR-4799-3p, hsa-miR-2276-5p, hsa-miR-4793-3p, hsa-miR-1236-3p, hsa-miR-26a-5p,
hsa-miR-484, hsa-miR-519d-3p, hsa-miR-656-3p, hsa-miR-6845-3p, hsa-miR-1289, hsa-miR-21-5p, hsa-miR-5571-5p, hsa-miR-3202, hsa-miR-940, hsa-miR-766-3p, hsa-miR-3136-5p, hsa-miR-1228-3p, hsa-miR-340-5p, hsa-miR-216b-3p, hsa-miR-301b-5p, hsa-miR-99b-5p, hsa-miR-6756-3p, hsa-miR-548c-3p, hsa-miR-7156-3p, hsa-miR-548aj-3p, hsa-miR-27b-3p, hsa-miR-6791-3p, hsa-miR-20a-5p, hsa-miR-539-3p, hsa-miR-93-5p,
hsa-miR-4309, hsa-miR-1910-3p, hsa-miR-26b-5p, hsa-miR-3685, hsa-miR-3185, hsa-miR-8074, hsa-miR-126-5p, hsa-miR-132-3p, hsa-miR-300, hsa-miR-513b-5p, hsa-miR-576-3p, hsa-miR-548h-3p, hsa-miR-6873-3p, hsa-miR-128-3p, hsa-miR-337-3p, hsa-miR-4748, hsa-miR-153-5p, hsa-miR-7161-3p, hsa-miR-92a-3p, hsa-miR-544b, hsa-miR-6504-3p, hsa-miR-4311, hsa-miR-3927-5p, hsa-miR-936, hsa-miR-487a-3p,
hsa-miR-7110-3p, hsa-miR-221-5p, hsa-miR-199a-5p, hsa-miR-1285-5p, hsa-miR-125b-5p, hsa-miR-487a-5p, hsa-miR-328-3p, hsa-miR-5008-5p, hsa-miR-4435, hsa-miR-101-3p, hsa-miR-3910, hsa-miR-548z, hsa-miR-6820-3p, hsa-miR-6787-3p, hsa-miR-16-5p, hsa-miR-6829-3p, hsa-miR-5011-5p, hsa-miR-802, hsa-miR-5589-3p, hsa-miR-5580-3p, hsa-miR-494-5p, hsa-miR-6720-5p, hsa-miR-4422, hsa-miR-125a-5p, hsa-miR-4666a-3p,
hsa-miR-3140-3p, hsa-miR-195-5p, hsa-miR-1229-3p, hsa-miR-136-5p, hsa-miR-3163, hsa-miR-3065-5p, hsa-miR-1224-5p, hsa-miR-3183, hsa-miR-194-3p, hsa-miR-4649-3p, hsa-miR-302f, hsa-miR-6773-3p, hsa-miR-4513, hsa-miR-363-5p, hsa-miR-192-5p, hsa-miR-25-3p, hsa-miR-3620-3p, hsa-miR-507, hsa-miR-3198, hsa-miR-6089, hsa-miR-4469, hsa-miR-6749-3p, hsa-miR-369-3p, hsa-miR-140-3p, hsa-miR-5000-5p,
hsa-miR-509-5p, hsa-miR-4642, hsa-miR-873-3p, hsa-miR-4282, hsa-miR-8485, hsa-miR-3184-3p, hsa-miR-3127-3p, hsa-miR-183-5p, hsa-miR-6895-3p, hsa-miR-363-3p, hsa-miR-548n, hsa-miR-619-5p, hsa-miR-146a-3p, hsa-miR-877-3p, hsa-miR-548j-3p, hsa-miR-593-5p, hsa-miR-15a-3p, hsa-miR-588, hsa-miR-4418, hsa-miR-3944-5p, hsa-miR-3116, hsa-let-7a-5p, hsa-miR-144-3p, hsa-miR-449a, hsa-miR-4689,
hsa-miR-1304-3p, hsa-miR-8076, hsa-miR-4641, hsa-miR-5588-5p, hsa-miR-199b-5p, hsa-miR-5193, hsa-miR-8069, hsa-miR-124-3p, hsa-miR-1276, hsa-let-7f-2-3p, hsa-miR-6893-5p, hsa-let-7b-3p, hsa-let-7f-1-3p, hsa-miR-219b-3p, hsa-miR-2114-3p, hsa-miR-6837-3p, hsa-miR-409-3p, hsa-miR-6783-3p, hsa-miR-524-5p, hsa-miR-4796-5p, hsa-miR-548d-3p, hsa-miR-6807-5p, hsa-miR-1294, hsa-miR-375-3p, hsa-miR-4486,
hsa-miR-4778-3p, hsa-miR-143-5p, hsa-miR-6852-5p, hsa-miR-6890-3p, hsa-miR-27a-5p, hsa-miR-383-5p, hsa-miR-4723-3p, hsa-miR-34a-5p, hsa-miR-130b-5p, hsa-miR-6817-3p, hsa-miR-6877-3p, hsa-miR-661, hsa-miR-520d-5p, hsa-miR-767-5p, hsa-miR-4477a, hsa-miR-4320, hsa-miR-345-5p, hsa-miR-186-5p, hsa-miR-4786-5p, hsa-miR-643, hsa-miR-6745, hsa-miR-320a-3p, hsa-miR-6748-3p, hsa-miR-2467-3p, hsa-miR-6506-5p,
hsa-miR-5586-3p, hsa-miR-4794, hsa-miR-452-3p, hsa-miR-4797-5p, hsa-miR-4738-3p, hsa-miR-345-3p, hsa-miR-374b-5p, hsa-miR-8064, hsa-miR-106b-5p, hsa-miR-8079, hsa-miR-92b-3p, hsa-miR-548ao-5p, hsa-miR-548bb-3p, hsa-miR-548aq-3p, hsa-miR-4695-5p, hsa-miR-548e-5p, hsa-miR-578, hsa-miR-329-5p, hsa-miR-4427, hsa-miR-384, hsa-miR-3152-3p, hsa-miR-27a-3p, hsa-miR-224-5p, hsa-miR-627-3p, hsa-miR-512-5p,
hsa-miR-20b-5p, hsa-miR-3165, hsa-miR-1245a, hsa-miR-485-3p, hsa-miR-4439, hsa-miR-4279, hsa-miR-640, hsa-miR-6511a-5p, hsa-miR-670-5p, hsa-miR-17-5p, hsa-miR-5195-3p, hsa-miR-381-3p, hsa-miR-3156-5p, hsa-miR-6729-5p, hsa-miR-211-3p, hsa-miR-4433a-3p, hsa-miR-4649-5p, hsa-miR-3938, hsa-miR-221-3p, hsa-miR-6855-3p, hsa-miR-205-5p, hsa-miR-4533, hsa-miR-664a-5p, hsa-miR-496, hsa-miR-449b-5p,
hsa-miR-642a-5p, hsa-miR-3714, hsa-miR-3974, hsa-miR-16-1-3p, hsa-miR-509-3-5p, hsa-miR-548s, hsa-miR-6821-3p, hsa-miR-6840-5p, hsa-miR-6070, hsa-miR-6832-3p, hsa-miR-32-5p, hsa-miR-4733-3p, hsa-miR-3919, hsa-miR-6864-3p, hsa-miR-1277-5p, hsa-miR-605-3p, hsa-miR-15b-5p, hsa-miR-4751, hsa-miR-4753-5p, hsa-miR-6823-3p, hsa-miR-6790-3p, hsa-miR-7849-3p, hsa-miR-7703, hsa-miR-365a-3p, hsa-miR-3133,
hsa-miR-7855-5p, hsa-miR-506-3p, hsa-miR-4280, hsa-miR-2113, hsa-miR-148a-5p, hsa-miR-6808-5p, hsa-miR-4795-3p, hsa-miR-7162-3p, hsa-miR-155-5p, hsa-miR-3130-3p, hsa-miR-4756-3p, hsa-miR-1226-3p, hsa-miR-374a-5p, hsa-miR-3622a-3p, hsa-miR-4252, hsa-miR-924, hsa-miR-3915, hsa-miR-6865-3p, hsa-miR-6768-3p, hsa-miR-98-3p, hsa-miR-6819-3p, hsa-miR-6073, hsa-miR-557, hsa-miR-760, hsa-miR-137-3p,
hsa-miR-939-3p, hsa-miR-301a-5p, hsa-miR-6888-5p, hsa-miR-5004-5p, hsa-miR-98-5p, hsa-miR-4719, hsa-miR-4328, hsa-miR-6736-3p, hsa-miR-6502-3p, hsa-miR-4715-3p, hsa-miR-6765-3p, hsa-miR-548av-3p, hsa-miR-302b-3p, hsa-miR-3190-3p, hsa-miR-3611, hsa-miR-5585-5p, hsa-miR-4768-3p, hsa-miR-194-5p, hsa-miR-3681-3p, hsa-miR-5692b, hsa-miR-6885-3p, hsa-miR-193b-3p, hsa-miR-6849-3p, hsa-miR-4789-5p, hsa-miR-6858-5p,
hsa-miR-216a-3p, hsa-miR-377-3p, hsa-miR-1-3p, hsa-miR-4732-3p, hsa-miR-6754-3p, hsa-miR-3688-3p, hsa-miR-548ae-3p, hsa-miR-23b-3p, hsa-miR-1185-2-3p, hsa-miR-202-5p, hsa-miR-5010-3p, hsa-miR-548x-3p, hsa-miR-6892-3p, hsa-miR-4517, hsa-miR-3064-3p, hsa-miR-4319, hsa-miR-487b-5p, hsa-miR-222-3p, hsa-miR-3679-3p, hsa-miR-433-5p, hsa-miR-154-3p, hsa-miR-3622b-3p, hsa-miR-497-5p, hsa-miR-140-5p, hsa-miR-2114-5p,
hsa-miR-6512-3p, hsa-miR-145-5p, hsa-miR-4722-5p, hsa-miR-218-5p, hsa-miR-4720-5p, hsa-miR-548g-3p, hsa-miR-4793-5p, hsa-miR-548ax, hsa-miR-3672, hsa-miR-6801-5p, hsa-miR-106a-3p, hsa-miR-4765, hsa-miR-100-5p, hsa-miR-4701-5p, hsa-miR-7113-5p, hsa-miR-3140-5p, hsa-miR-3187-3p, hsa-miR-331-3p, hsa-miR-215-5p, hsa-miR-6833-5p, hsa-miR-6753-5p, hsa-miR-5089-5p, hsa-miR-5692c, hsa-miR-6769b-3p, hsa-miR-3662,
hsa-miR-1185-1-3p, hsa-miR-4294
